Ectorhinal area
Mus musculus (genes given as human orthologs), Harmonizome dataset Allen Brain Atlas Adult Mouse Brain Tissue Gene Expression Profiles

Set type: tissue
Association: gene-tissue associations by differential expression of gene across tissues
Measurement: gene expression by in situ hybridization

High expression (738):
ERICH6, RXFP1, TRIM38, CD300LB, PRPF39, FERD3L, MINDY4, ROS1, ECD, RPS27A, DNAH5, ZNF648, MYCT1, PCLAF, UCHL5, DR1, CTRB2, CDCA2, ZC3H14, CD40, NUDT14, AGBL1, BAIAP2L2, LCLAT1, HUS1B,
BCDIN3D, TRPM8, PHF1, CTSG, CLDN9, POLR3H, PAWR, LYSMD4, WASHC3, L3MBTL3, LLGL2, MSC, SLC10A3, STRC, AGBL4, FANCD2, NPPC, TIMM8B, KRT24, CEACAM1, IL1RAPL2, AKIRIN1, NPM2, SEC22A, MMADHC,
CD44, GNA12, ASRGL1, GTPBP1, DUSP26, URI1, MSTN, LACTB, UIMC1, EHHADH, CASP7, PTEN, SYN1, PEX11A, DDHD2, POLR1H, GPD2, TNNT3, BNIP3L, SLC10A7, CEP170B, TIMM21, SLC34A3, BBIP1, CPPED1,
TVP23B, ZBTB33, DSN1, UBXN2B, LRWD1, MDFIC, APBB1IP, SPOUT1, CRACR2B, RAB20, NDEL1, AGER, LUZP2, IRX6, DDX42, POLR3C, TRRAP, USP13, LYAR, IL12B, CENPH, DTX4, BIRC7, MAPK14, GRM2,
RSF1, POLA2, DDX25, CEMIP, GLIS1, WHR1, VTI1A, ATG4C, ARF1, HSPB6, CAV2, BMAL2, SIRPA, AHRR, CMKLR1, GPKOW, CNEP1R1, MAPK8, CREB3L4, SFXN3, STUB1, OSBPL10, SKAP2, DCAF5, OSGIN2,
UBIAD1, HAUS2, GPRASP1, MALSU1, DNASE2B, ARL8B, ZNF274, GPBAR1, FAM110D, SLC17A5, FBRSL1, TAS1R1, ATAD1, KPNA3, ANGPT1, ADAM7, KRT82, ARFGAP3, YBX3, NKAP, FDXR, LRIT2, TBC1D19, HNRNPUL2, EFL1,
SBDS, RALGAPA1, OVOS2P, EFR3A, NOTUM, BMP8A, ARFIP2, ACAP1, SLC6A7, PPP4R3B, MYO9B, YIPF3, BNIP1, ADAM17, ZC3H11A, MCM7, KNSTRN, CEP95, ALDOA, DYM, DCAF12, RBM39, MAST3, SUGCT, NEIL3,
LIMA1, ZC3HAV1, MLLT10, ZNF428, NUCKS1, PCK2, DYNLL1, SSH1, MRPL55, IRF2BP1, ZNF236, RHBDF1, DBT, API5, C16orf96, PCNP, SYP, AFDN, CHEK2, SLC30A4, RP9, TOGARAM2, TRPV6, SPTBN4, RNASEH1,
CLCN3, RTF1, PTCRA, TAF5L, RPH3AL, TOX4, TMEM247, SMARCE1, LHX2, GPR21, CCDC122, ZBTB26, FAM174A, SLC27A5, SH3GL2, FBXO41, BYSL, AK9, RBFA, ACVR1B, HORMAD2, C17orf58, WDR33, TBX4, CCDC28A,
SLITRK1, BCL9, AKT3, GAL3ST3, ASTL, DGLUCY, NAP1L3, WNT9A, SAMD7, LIG4, GSTM2, UBAC1, ATG12, ORC4, ZFYVE27, GSTK1, CABLES1, INSM2, RSPH6A, LETM2, STARD7, CLEC4F, MAF1, DDX54, HSH2D,
RRAS, ALG3, SPINK5, KIF27, MPV17, C12orf57, LACC1, DNAJC28, SERP2, RALY, KRT1, LNX2, IFI16, ATP6V1G2, ARV1, DDX19A, GDF5, ING2, TMEM117, AGMAT, JCAD, FAM124A, CRLS1, SCN2A, KLF5,
EPHA5, KLHL42, UTP14A, CNNM4, PRKAA2, TRIM23, ARB2A, RPSA, CLDN17, RUBCN, CRK, OAZ3, RAD52, CCDC169, OGA, LRRC32, CAMK1G, TMEM68, FADD, NFATC4, CCDC39, USP10, TBC1D7, ATP5MK, IFT38,
TIMM44, ENDOV, DPP10, PABPN1L, LRRC2, R3HCC1L, ENOPH1, CERCAM, RGS3, UBE2Q1, SNRNP27, TSPAN13, EXD2, SLC52A2, TCEAL6, CD207, RBM15B, FOXN2, GORASP1, MAPK7, SLC39A1, SOX30, TFIP11, PDCD10, TBCCD1,
LRFN4, TENT2, UNC13B, SLC9A4, OTOL1, PCDHB14, NME4, RNF10, PPEF1, GRPR, NIBAN1, INTU, CGGBP1, NCAPH2, TTYH3, NRAS, HERC2, AMZ2, SNX5, FAM167B, HEBP2, RD3, ARHGEF39, CBY3, CHEK1,
ABCE1, FERRY3, ANKRD42, APEX1, PIK3AP1, ADCY8, A1CF, SLC14A2, UBN1, ASGR1, DDX10, GOLM2, C2orf69, CTPS2, CSNK1D, ARHGAP32, EFHB, RPL7L1, HIC1, SLC49A4, CDH20, ZNF366, VPS26A, TFDP1, ESRP1,
GP6, BOD1L1, ST3GAL5, TRPC5, SPRED2, PIK3R5, DSC1, WDR83, MYOG, MTX1, CFAP52, RAB10, CNIH4, DIMT1, AURKB, CCDC9, ENTREP2, MYL1, NFYB, ZNF436, SNX12, CIT, GRM3, DCBLD2, CAMK1,
CNBD2, MAN2B1, TBL1X, FBXL18, CALHM6, CYB561A3, SLC9A2, NEURL1B, TMOD4, ZSWIM7, ANKRD44, LHFPL1, GLOD4, LYPD8, EGR2, GUCY1B1, SLAMF6, TEX26, LRRN4, JSRP1, MTMR7, PXDN, SNAPC5, APOB, IL13,
TIGD5, KLHL40, UFL1, FBF1, NQO1, FOXF2, PABPC1L, ZP1, HOXC13, BARX2, MAP10, DUSP23, EPHA4, PODN, EFHD2, SLC41A2, FKBP8, LRRC8B, ENY2, STOM, GOPC, KHDRBS3, ACSS3, NDFIP2, PTRH1,
GDF7, PRADC1, EIF2AK4, AMBRA1, HTRA4, IL27, FIMP1, SPC24, TCOF1, UTS2R, RIPOR1, ADAM18, CNPY3, APH1A, NECAB1, GNPTAB, PTGES3L, SYS1, SIRT7, RGS12, PODNL1, TMEM256, NOX3, PGAM5, BRD9,
DLG1, SCEL, CNPY4, MCEMP1, ATP2B1, DIS3L2, ZNF524, MOB4, KCNT2, SPRY4, MISP, TMEM121B, SLC1A2, SRARP, CTLA4, DTWD1, ANKRA2, RCVRN, WRAP53, ZNF239, BKGD, TRAPPC3L, ARHGAP26, CXCR1, FAM241B,
CTNND2, LILRB3, CDIPT, CCNYL1, RBPJL, CA5B, PTK7, DNM1L, MSL2, UNCX, MIB2, TESMIN, SAMD4B, GPM6A, PLA2G4B, USP53, IKZF2, C2CD4C, PPP1R15B, DPY30, TMEM255B, RAB6B, RPS19BP1, FCMR, LMBRD2,
LYPLA2, DUSP29, MID1IP1, PSMD3, IFT22, ZBTB10, MEN1, ZNF449, ILF2, YPEL3, IRGQ, RHCG, POLQ, SLC25A14, LOC728637, MYADM, ARID4B, NCEH1, WWTR1, NYAP2, GRIN2A, TAF6L, CHURC1, UCMA, FEZF2,
AVPR2, B3GNT3, COX20, EXOC3L1, OTOA, CNNM1, C1orf210, KIF20A, GID8, WDR82, ZNF280B, PTGIS, CSPG5, ACTR6, MON1A, HS6ST3, RITA1, PTPRK, TMUB2, SCN11A, FBXW5, ZNF281, KLHDC1, MYO3B, ERC2,
SAA1, MXD1, SARS2, FBXL3, DDX51, BCL2L11, AFG3L2, DACT2, P4HA1, CASP4, STXBP5L, PLA2G15, SLC19A3, IKZF5, SEC14L2, SRL, CHAC1, LYRM1, TMEM178A, PHF21B, XKR7, PLIN2, ZNF560, CDK5R2, TNPO3,
GNPNAT1, HGF, RARG, TUSC1, SYNJ2, NAA20, TTYH1, SFRP4, HHIPL2, BORCS6, TMEM154, HIF1AN, PLXND1, TMEM132A, BAG5, TRIM33, SSU72, MICAL2, SLC30A7, HECW2, LEMD3, PRSS22, OLA1, ABI1, CYRIB,
CCL5, DENND4A, FYB2, ZNF697, PFN4, MED30, CLDN8, SP6, PLPP6, MNX1, COBLL1, QPCT, DOK5, NEIL2, POFUT4, TBX3, ASCC1, LARS1, GCK, SKIC2, OR51I2, TAFA2, OTUD7B, LOC101928220, PSMB3,
KMT2E, ASCC3, SMARCA2, RIBC2, SIGLEC10, RPUSD1, TRAPPC1, PER2, CXXC4, SDR42E1, DCTN6, RBFOX2, ZNF652, STK38, CCDC148, MYBPC1, KEL, FTH1, RXRB, TXNDC15, GAB2, PCNX1, DZIP3, PTH2R, STXBP5,
CCL3L3, AMMECR1L, ATP1A1, DNAAF6, GAPDHS, VSIG8, WARS2, TMEM238, ZDHHC7, USP7, INHBE, SATB1, TMEM38A, RIOX1, CTDNEP1, TUT1, MTERF2, YME1L1, NPAS2, TRIM44, HAUS7, MCUR1, YPEL1, GRIK3, MSL3,
BCLAF1, MGRN1, PURG, CDC14A, BAZ1A, TRPS1, RYK, SPRED3, POU4F2, KCTD14, ADORA1, TOMM22, GMIP, NMD3, XTBD1, CIMIP2B, SLC4A10, ZBTB16, SMIM24, GPR160, A4GALT, GRK4, HSPA12B, GSPT1, HMGCR,
RADX, IFT56, ZNF282, FAM81A, TCEAL5, PIBF1, ORMDL2, WDSUB1, DNTTIP2, ATP13A1, RPA2, SNX15, GPR61

Low expression (749):
SCPEP1, BATF3, PWP1, ACTL7B, RBBP6, STOML2, SYCP2, ANGEL2, ZNF205, DNAJB4, POC1B, IFT122, CD5L, LY6G6D, STON2, DFFA, DLEC1, UQCRC2, TREX1, SLC2A1, POLR2B, SFPQ, PADI2, TMEM186, MMEL1,
SAMHD1, GTF2I, ASB11, AMTN, GP1BA, LRCOL1, SCN10A, NFATC1, TSPAN7, FBXO5, PEX6, RASSF9, MYCBPAP, OSTC, SLC5A8, ARMC7, PTTG1IP, RTL3, KIAA0040, TMBIM1, EMC6, UGT2A3, MZT2A, RNF216, ENTPD1,
RBBP5, SYNGR4, WDR46, MOSMO, ADAMTS10, TEX46, FLT1, OVCA2, ERLIN1, OR8I2, OR2AG1, PIK3R4, PKD2L2, SBNO2, C8orf58, CHGB, SKP1, RIC8B, MS4A7, ABCA2, GNG7, WDR55, ASPNAT, ANO1, AHSG,
TRNT1, LONP2, NANS, CTNNAL1, TMEM215, RBM5, TASP1, PLEKHA1, SLC7A6, VARS1, FFAR4, UBE2V1, EIF5, PPP2R1A, MAEL, SLC9A8, RPL14, SMARCD3, RAB13, ALDH1L1, LDLR, C1GALT1, TCF7L1, UPK3BL1, PLCE1,
NTF4, SLC6A4, FBXO8, EVI2B, RPL19, TCIRG1, FBP1, RBL2, TMEM143, RAB21, C20orf141, DYNC1H1, NAT1, RASSF8, PI4K2B, CALR3, ATP1A4, SLC38A10, CTRL, SH2D6, IMPG2, UQCRC1, AVPI1, MTR, FAH,
CCDC127, TNFSF14, NUP93, SLC24A4, CYP2C18, PKNOX1, BOLL, WBP1, RBP3, ADAM28, PRPSAP2, FAM209B, CYP1B1, DNAI2, LMO7, AP4M1, SMG9, SLC1A7, ZFHX3, ETNK1, IDH2, FKBP9, TRIM50, SAT1, FZD1,
ARHGDIB, CEP120, GOLGB1, CPSF3, MOK, AAMP, MIMS1, FAM221B, REEP4, CPSF1, DNM2, ZNF276, FPGS, MPND, GPX7, DDX5, OAS3, KDM4B, MSANTD3, CD8B, NPC2, SLC25A17, LRP2, ACTR5, SHLD1,
SIGLEC8, SFR1, TVP23A, FIG4, LRRC36, LAMP2, TMCO1, PBK, DHFR, HOOK3, CACNA1C, SCG2, MTOR, TAS1R3, CMPK1, HADHA, ATRAID, ATOX1, MUM1, CBLIF, PPP4C, ZNRF4, NR2C2AP, MRPS5, PDGFD,
RTRAF, INPP5A, CD248, TEDDM1, CYP2E1, SKIDA1, SAR1B, RFX6, WNT1, HAPLN2, MORN3, SLC35A3, SLC39A2, GPR75, RHOC, TKT, LRRC20, S1PR2, SPATA33, LRRC49, GSTZ1, FAM162A, ABHD4, MPEG1, MAP6D1,
UVSSA, RTL8C, TMF1, SETD7, FHIP2A, SLC15A5, HDGF, GABRG1, NT5C3A, ATP2C1, RFX1, ATG2B, EIF4G1, GLB1L, FIBP, BBC3, CASKIN2, HAUS1, LPO, SLC34A1, TAFA4, SPAG7, PLA1A, GPAT3, PRMT6,
SLC30A10, LRMDA, TIMM29, MYOC, CNDP1, RRH, TMX3, TELO2, MROH7, SLC27A4, GSTCD, RWDD3, ALS2CL, AP1S3, CSDC2, MUSK, ZC3H11D, CD82, PAPPA2, LMOD2, VCL, RAD51D, SALL4, TM4SF20, TMEM79,
UFC1, CENPF, DERL3, IL27RA, WDFY1, FRRS1, PTBP2, SNAPC4, PDC, KLF7, SLC25A5, PHF2, NANP, OGFOD3, PKN2, PLP2, DECR1, PDGFRB, ADGRE1, ITM2A, ACADS, OR1M1, BCL2L1, LAG3, ATP1B3,
ARHGEF1, MED28, UBE2Z, PCOLCE2, RACK1, SLC10A5, OC90, CLCA2, NLRP9, UBE2L3, ITGB1, TMEM219, SERINC5, MARK4, BCAT2, SSRP1, SEPHS1, OAS1, OASL, UBE2T, AXIN1, PDK4, NAA80, CCDC177, ZFAND2B,
CATSPER2, DSP, MARCHF8, ZBTB7C, PNP, SERTAD4, SLC39A13, TNRC6A, NDE1, PRC1, KIRREL2, NSUN2, TOP3B, PCBD1, BICRA, SNX20, ZSWIM9, NDUFAF7, MXD3, KERA, PIGY, DCLRE1B, WDR81, RIT2, TEX11,
TRIM31, GLO1, DBNDD2, PPP4R1, PGLYRP1, SARS1, MYO1D, MFSD6L, BMP6, LOC100129924, WNK1, ITIH5, SPTSSA, HSPB8, HADHB, IMMP2L, GSTM4, CASR, TCHP, IDUA, ATP23, HUWE1, RLBP1, SCRN2, POU4F1,
L3MBTL4, ADAMDEC1, SLC33A2, MIP, BTBD16, CLEC14A, PHLDB2, DET1, NAV1, TNFSF13B, PNRC1, EBP, PSEN1, NHP2, ANKRD23, LIN7C, GPRC5B, ARMH4, BAMBI, NOTCH3, PDGFRL, HES3, BIRC3, LRSAM1, METAP1D,
ZFR, ACTL9, CACHD1, FBXO36, TCF23, SLC30A9, RAB3GAP2, COL4A5, SARDH, CTC1, CISD2, SNX3, ECSIT, TMEM53, CTSS, PRSS50, DHRS13, CITED1, NBAS, RHOBTB3, ACTR1A, TAPBP, PATE2, FZD8, PCBP3,
CCL11, DDX52, ARHGAP36, GNAS, TTLL12, DENND2B, DYNC2I1, UBE2J1, MAPKBP1, MSI1, LINGO4, COX19, ACADSB, ZNF275, HDDC2, SRPRB, UBXN10, PPY, SGMS1, FASTKD3, DNAJC24, DCSTAMP, AAR2, EBF3, ST7,
ADAT1, CES5A, CCNDBP1, MRPL20, SURF4, CEP41, TOR4A, MEPCE, BCAN, NCOA4, ARHGEF2, KLHL24, MGP, INTS9, PNPLA6, COA8, NAPEPLD, STYXL1, UBN2, SMARCAL1, MMP1, COX4I1, IL7, TBXA2R, KPNA7,
SMIM3, DYRK1A, REPS1, SLC26A3, ATAD5, GPX1, CEP164, EXOC3L2, PIK3CA, SLC26A5, CNTRL, UPK1B, C14orf39, FCHSD1, EFEMP1, PLD1, SMS, RPS11, HTT, REG1B, UCK2, STAMBPL1, GPR101, RRAGA, IER3IP1,
CRAT, MRPL19, TAS2R31, VWF, KCTD9, SRP72, CLOCK, KCTD10, WBP4, PCSK6, TMEM8B, SOD3, CEP63, COLEC12, FITM1, TSR2, TAF4B, VPS4B, GDPD4, RAD54B, MAGED2, SLAMF7, ZNF2, SLCO3A1, SH3BP5,
TMEM139, AMY2B, MBD4, SEPTIN4, ZBTB5, SFT2D2, SIM1, TRPM5, MRPS22, TSN, LDB1, RENBP, DYNLT2B, NECAP1, ARHGAP22, NPBWR1, FCAMR, TROAP, COL1A1, COL11A1, DBR1, SSR1, FAM217B, ADGRG1, NFATC2,
BLCAP, TTC16, PCMTD1, PTGDR2, HDAC8, MRC1, CLK1, ASB14, NPFFR2, EXOSC3, SLC6A15, S100B, ELOVL3, PRCC, TRIP6, PSMG2, ZNF454, ACY3, B3GALT5, TARS2, BRD10, ATP6V0A2, CACNG4, SNED1, LPIN1,
SBK3, ZBTB12, DNMT3B, DDX24, GIGYF2, RCBTB2, PAPSS1, NHERF2, KCTD8, PRKAA1, PARVA, ENTPD2, EXOSC5, KIF12, SPP1, BRMS1L, PHB1, RALA, BNC2, KBTBD3, ARRDC5, POFUT2, PSTPIP2, GLYAT, PAQR8,
SUFU, TUBGCP3, INCA1, COQ7, LHFPL3, ENPP4, LSP1, TIMCC, PSMB6, SLBP, PRSS41, TTR, DTD1, AUH, RBPMS, DSCC1, GORASP2, DNHD1, ROPN1L, CHAF1A, UBR4, RASA1, DNAH8, TMEM231, VAT1,
ELOVL4, PRDM14, OR13G1, CD74, ACMSD, BPNT2, RBM4, ODF4, RFK, APP, C5orf15, TRPM7, SREBF1, CFAP263, PYCR1, SPAG1, MMACHC, EIF6, ZFHX4, PAPOLB, BCL6B, AGPAT4, ASPDH, PKIG, GLE1,
TXNRD3, SYK, NEK3, SPESP1, ZNF800, KYAT1, MMP7, RAD9A, SOX10, ECH1, COPG2, GFAP, UTP6, ATRX, ASPN, ALDH1A2, GRM1, ANLN, RUBCNL, SSBP4, SERP1, DHRS7C, ACCS, IL40, ADRB2,
SUV39H2, TMEM14C, RGS9BP, CDK2AP1, TIFA, FGFR1, GLRB, PFN3, ZFAND2A, ACSM5, PIK3R3, SLC38A1, DCST1, CD247, PPIH, KRT31, ADAMTS6, SVBP, FRYL, ZMYM1, KRT13, NXNL2, SLC16A4, RNF13, PIP5K1B,
TREX2, DDX17, MCM8, CD164, GHITM, SHKBP1, UCK1, RPL24, ZNF507, SPARC, FAM3B, TXNDC5, KAT2B, NCSTN, DSCAM, USP9X, ZFAND5, DPF3, SULT6B1, PXYLP1, ST8SIA1, PLD2, KCNQ1, ESPL1, USP39,
RHOB, SOX5, PHEX, CHORDC1, ITPK1, ASH1L, ITGA9, DDX19B, RPS17, CHST3, MBNL1, MLF1, ALMS1, DPY19L4, SIRT5, MMP15, PCGF2, GJB1, KNTC1, SMPD2, LGALS3, MRPS15, ZCCHC24, BBS5
